# zygotic genome activation

Organism: Danio rerio
Source: Gene Ontology annotations
Aspect: biological process
Evidence codes: IMP mutant phenotype

A process that contributes to the onset of de novo transcription from the zygotic genome as part of the maternal-to-zygote transition in gene expression. The zygote overcomes the silencing that has been established. The cause of this silencing could be due to several factors: chromatin modifications leading to repression, or lack of adequate transcription machinery.

Genes annotated directly (3):
- pou5f3 (POU domain, class 5, transcription factor 3): acts upstream of or within, IMP PMID:35145080
- satb2 (SATB homeobox 2): acts upstream of or within, IMP PMID:34667153
- sox19b (SRY-box transcription factor 19b): acts upstream of or within, IMP PMID:35145080

Identifier: GO:0141064
Parent terms: is a positive regulation of gene expression; part of maternal-to-zygotic transition of gene expression
